LRRC33
Homo sapiens, Enrichr library BioPlex 2017

Set type: proteins that physically interact with the named protein or belong to its complex
Resource: http://bioplex.hms.harvard.edu/

Genes (17):
ALG9 CANX CNPY3 EPHB4 EXT1 HSPA5 ITPRIP LINGO1 MARK2 MARK3 NDST1 NDUFA3 PDF POMT1 RTN4RL2 SDF2L1 TGFB1
